Organism: Homo sapiens
Source: Gene Ontology annotations (part 2 of 3)
Aspect: biological process
Evidence codes: EXP inferred from experiment; IBA biological aspect of ancestor; IC inferred by curator; IDA direct assay; IEA electronic annotation; IGI genetic interaction; IMP mutant phenotype; IPI physical interaction; ISS sequence or structural similarity; NAS non-traceable author statement; TAS traceable author statement

Genes annotated directly, continued:
- IRF4: involved in, IDA PMID:12374808; IEA
- IRF5: involved in, IDA (has input IFNA1) PMID:12600985; IDA (has input IL12B) PMID:22412986; IDA PMID:25326418; IDA PMID:32433612; 1 more
- IRF6: involved in, IDA (has input OVOL1) PMID:21807998; IEA
- IRF7: involved in, IDA PMID:16127453; IDA PMID:17404045; IEA
- IRF8: involved in, IDA PMID:25122610; IEA
- IRF9: involved in, IDA PMID:24065129; IEA
- IRX3: involved in, IEA; ISS (occurs in cardiac Purkinje fiber; has input GJA5; part of positive regulation of gap junction assembly) PMID:21825130
- ISL1: involved in, IGI with POU4F1 (has input RIT2; occurs in neuron) PMID:23805044; IGI with POU4F2 (has input RIT2; occurs in neuron) PMID:23805044; IEA; ISS; 1 more
- ISL2: involved in, IEA; IBA
- ITGA6 (integrin subunit alpha 6): involved in, IMP PMID:21310825
- ITGB1BP1: involved in, IDA PMID:15703214; IDA PMID:20616313
- JAG1: involved in, IMP PMID:20437614; IEA
- JAK2: involved in, ISS (occurs in microglial cell; has input NOS2); ISS (has input NOS2; part of type II interferon-mediated signaling pathway); IEA
- JMJD6: involved in, IDA PMID:24360279
- JUN: involved in, IDA PMID:10508860; IDA (has input GCLC) PMID:12490281; NAS PMID:1406655; IDA PMID:19861239; 3 more
- JUNB: involved in, IDA PMID:10508860; IBA; IEA
- JUND: involved in, IDA PMID:10508860; IBA; IEA
- JUP: involved in, IDA PMID:14661054; IBA
- KAT2A: involved in, IDA PMID:22465951; IDA PMID:29211711; IBA
- KAT2B: involved in, IDA PMID:12435739; IDA PMID:19470756; IBA; IEA
- KAT5 (lysine acetyltransferase 5): involved in, NAS PMID:14966270; IMP (part of cellular response to estradiol stimulus; has input CCND1) PMID:23637611; IDA PMID:29335245; IDA (part of DNA damage response) PMID:33076429; 1 more
- KDM1A (lysine demethylase 1A): involved in, IDA PMID:20833138; ISS; IEA
- KDM4C: involved in, IDA (part of androgen receptor signaling pathway) PMID:17277772
- KDM6B: involved in, ISS PMID:23856522
- KLF10: involved in, IDA (has input ITGAD) PMID:15087465
- KLF14: acts upstream of or within, IMP PMID:24759103 | involved in, IDA (has input SPHK1) PMID:24759103
- KLF15: involved in, IMP (has input BMPER) PMID:19767294
- KLF2: involved in, IGI with UniProtKB:Q62862 (part of MAPK cascade; has input NOS3) PMID:20551324; IMP (has input RNAcentral:URS00000D864F_9606; part of cellular response to fluid shear stress; has input RNAcentral:URS00004F4657_9606; part of cellular response to fluid shear stress) PMID:22327366; IMP (part of cellular response to laminar fluid shear stress) PMID:23043106
- KLF4: involved in, IGI with UniProtKB:Q62862 (part of negative regulation of response to cytokine stimulus; has output NOS3) PMID:20551324; IDA (has input TERT; causally upstream of positive regulation of telomere maintenance) PMID:20629177; IMP (has input ASS1; occurs in endothelial cell of umbilical vein; has input NOS3; occurs in endothelial cell of umbilical vein) PMID:22430140; IMP (has input TERT) PMID:22723415; 3 more
- KLF5: involved in, IDA (has input BIRC5) PMID:16595680
- KLF6: involved in, IDA (has input ATF3) PMID:18755691
- KLF7: involved in, IDA PMID:9774444
- KMT2A: involved in, IDA (has input ABCB1) PMID:20861184; IEA
- KMT2D: involved in, IMP PMID:16603732; IMP (has input GRHL1) PMID:35013237; IBA; IEA
- LDB1 (LIM domain binding 1): involved in, IMP PMID:20855495; ISS; IBA; IEA
- LEF1: involved in, IDA PMID:11751639; IDA (part of endothelial cell; has input FN1) PMID:20123964; IDA PMID:23001182; IMP PMID:23001182; 1 more
- LEO1: involved in, IDA PMID:16307923
- LHX3: involved in, IDA PMID:15271874
- LHX4: involved in, IDA (has input POU1F1) PMID:15998782
- LIF: acts upstream of or within, IDA PMID:7508917 | involved in, IDA PMID:20624457; IDA PMID:26723254; IMP PMID:26723254
- LILRB1: involved in, NAS PMID:18550825
- LIN37: involved in, NAS PMID:22391450
- LIN52 (lin-52 DREAM MuvB core complex component): involved in, NAS PMID:22391450
- LIN54: involved in, NAS PMID:22391450
- LIN9: involved in, NAS PMID:22391450
- LINC00941: involved in, IMP (has input CAPRIN2) PMID:32691935
- LITAF (lipopolysaccharide induced TNF factor): involved in, IMP (has input TNFSF15) PMID:21217782
- LMO1: involved in, IMP PMID:20855495; IBA
- LMO2: involved in, IDA PMID:16314316; IBA
- LMO7: involved in, IDA PMID:17067998
- LMX1A: involved in, ISS (has input WNT1; part of dopaminergic neuron differentiation; has input LMX1B; has input PITX3; part of dopaminergic neuron differentiation); IEA
- LMX1B: involved in, TAS (has input WNT1; occurs in midbrain-hindbrain boundary; part of dopaminergic neuron differentiation) PMID:24431302; ISS (has input WNT1; has input PITX3; has input NR4A2; has input LMX1A)
- LRP5: involved in, IDA PMID:12857724; IDA PMID:15035989; IEA
- LRP6: involved in, IDA PMID:12857724; IDA PMID:14739301; IEA
- MACC1: involved in, IDA (has input MET) PMID:19098908
- MAFA: involved in, IDA (has input INS) PMID:17941991
- MAFF: involved in, IDA (has input GCLC) PMID:12490281
- MAML1: involved in, IDA PMID:11101851; IDA PMID:16510869; IEA
- MAML2: involved in, IDA PMID:12370315; IEA
- MAML3: involved in, IDA PMID:12370315; IEA
- MAP2K5 (mitogen-activated protein kinase kinase 5): involved in, ISS (has input KLF4; has input NOS3); IEA
- MAPK15: involved in, IDA (has input TERT; causally upstream of positive regulation of telomere maintenance) PMID:21531765
- MAPK3: involved in, IMP PMID:20018936
- MAPK7: involved in, IGI with UniProtKB:Q62862 (has input KLF2; has input KLF4) PMID:20551324; IMP (part of cellular response to laminar fluid shear stress; part of cellular response to hydrogen peroxide) PMID:23043106
- MAPKAPK5: involved in, IMP (has input TERT; causally upstream of positive regulation of telomere maintenance) PMID:21531765
- MAVS: involved in, IDA PMID:16127453; IDA PMID:18818105
- MBTPS2: involved in, IGI with UniProtKB:O54862 (has input HSPA5; part of response to endoplasmic reticulum stress) PMID:11163209
- MC1R: involved in, IEA; ISS PMID:18292087
- MCM3AP: involved in, NAS PMID:22307388
- MED1: acts upstream of or within, IDA PMID:12037571 | involved in, IMP (has input KRT1; has input KRT10; has input IVL; has input FLG; has input LORICRIN) PMID:17082781; IMP (has input THRA) PMID:17641689; IDA PMID:17827210; IDA PMID:18391015; 3 more
- MED12: acts upstream of or within, IDA PMID:12037571 | involved in, IBA
- MED13: acts upstream of or within, IDA PMID:12037571 | involved in, IBA
- MED13L: involved in, IDA PMID:22249253
- MED14: acts upstream of or within, IDA PMID:12037571
- MED17: acts upstream of or within, IDA PMID:12037571
- MED21: acts upstream of or within, IDA PMID:12037571
- MED25 (mediator complex subunit 25): involved in, IDA (has input RARA; has input RXRA) PMID:17641689; IBA
- MED6: acts upstream of or within, IDA PMID:12037571
- MEF2A: involved in, IDA PMID:10748098; IDA PMID:15466416; IDA PMID:20590529; IDA PMID:21468593; 4 more
- MEF2B: involved in, IDA (has input NCBI_Gene:16476) PMID:7760790; IEA; IBA
- MEF2C: involved in, IMP PMID:11160896; IDA PMID:15486975; IDA PMID:16043483; IMP PMID:21556048; 3 more
- MEF2D: involved in, IDA PMID:20590529; IEA; IBA
- MEIS2: involved in, IDA (has input DRD1) PMID:10764806; IBA
- MEN1: involved in, IMP (has input HOXA9) PMID:15199122
- MEOX2: involved in, IDA (has input CDKN1A) PMID:17074759; IMP (has input CDKN1A) PMID:17074759; IEA
- MESP1: involved in, IDA PMID:18297060; ISS; IEA
- MET: involved in, IDA PMID:22521434
- METTL23: involved in, IMP PMID:24501276
- MICAL2: involved in, IMP PMID:24440334
- MIR9-1HG: involved in, IDA (has input FOS) PMID:10995546
- MITF: involved in, IMP (has input NCBI_Gene:17229) PMID:14737107; IDA PMID:20530484; IDA (has input GPNMB) PMID:21209915; IEA
- MIXL1: involved in, ISS; ISS (has input CXCR4; has input KDR; has input PDGFRA); IEA; ISS PMID:22164283
- MLLT10 (MLLT10 histone lysine methyltransferase DOT1L cofactor): involved in, IDA PMID:17868029
- MLX: involved in, IDA PMID:11073985; NAS PMID:11073985; NAS PMID:17148476; IEA
- MLXIP: involved in, IDA PMID:11073985; NAS PMID:11073985; IMP (part of positive regulation of glycolytic process) PMID:16782875
- MLXIPL: involved in, NAS PMID:17148476; IEA; ISS PMID:11230181
- MMP12: involved in, IMP PMID:24784232
- MRTFA: involved in, IDA PMID:14970199; IDA PMID:24440334; IBA; IEA
- MRTFB: involved in, IDA PMID:14565952; IBA; IEA
- MTF1 (metal regulatory transcription factor 1): involved in, IDA (has input GCLC) PMID:9582278; IBA
- MUC1: involved in, IDA (has input CDKN1A; part of DNA damage response, signal transduction by p53 class mediator) PMID:15710329
- MYB: involved in, IDA (has input ELANE) PMID:10233885; EXP PMID:11792321; IDA (has input GATA3) PMID:20484083; IMP PMID:20484083; 4 more
- MYBBP1A (MYB binding protein 1a): involved in, NAS PMID:26044184
- MYBL1: involved in, IDA (has input MIMT1) PMID:7987850; ISS; IBA
- MYBL2 (MYB proto-oncogene like 2): involved in, IDA (has input CLU) PMID:10770937; NAS PMID:22391450; IBA
- MYC: involved in, IDA (has input TERT) PMID:10723141; IMP (has input IREB2) PMID:9924025; ISS (has input TERT; part of positive regulation of telomere maintenance)
- MYCN: involved in, IDA (has input PTK2) PMID:17327229; IEA
- MYO1C: involved in, NAS PMID:26044184
- MYOCD (myocardin): involved in, IDA PMID:14970199; IDA (part of cardiac muscle cell myoblast differentiation; part of smooth muscle cell differentiation) PMID:15907818; IDA PMID:17215356; IDA (has input SREBF2) PMID:19098903; 3 more
- MYOD1: involved in, IDA (has input ACACB) PMID:11076940; ISS
- MYOG: involved in, IDA (has input ACACB) PMID:11076940; TAS PMID:19783823; ISS; IBA
- MYSM1: involved in, IMP PMID:17707232; IBA
- MZF1: involved in, IDA (has input CD34) PMID:7579328
- NAMPT: involved in, IDA PMID:23001182
- NANOG (Nanog homeobox): acts upstream of or within, IDA PMID:20713518
- NCK1: involved in, IDA PMID:10026169
- NCK2: involved in, IDA PMID:10026169
- NCOA1: involved in, NAS PMID:12909012; NAS (has input ABCA1) PMID:15774904; IDA PMID:15919756; IDA PMID:16373399; 3 more
- NCOA2: involved in, IDA PMID:11265755; IDA PMID:9430642; IBA; IEA
- NCOA3: involved in, IMP (has input KRT1; has input FLG; has input LORICRIN) PMID:17082781; IMP PMID:17223341; IDA PMID:19917671; IDA PMID:9267036; 2 more
- NCOA6: involved in, IDA PMID:11443112; IBA
- NCOA7: involved in, IDA PMID:11971969
- NDP: involved in, IDA PMID:15035989; IEA
- NEUROD1: involved in, IDA PMID:10545951; IDA (has input INS) PMID:17941991; IDA PMID:19619559; IBA; 1 more
- NEUROG3: involved in, IDA PMID:16511571; IBA
- NFAT5: involved in, IDA PMID:11485737; IBA
- NFATC1: involved in, IDA (has input MMP14) PMID:14979875; IGI with SP1 (has input MMP14) PMID:14979875; IGI with EGR1 (has input MMP14) PMID:14979875; ISS; 1 more
- NFATC3: involved in, IMP (has input NCBI_Gene:20390) PMID:15173172; IDA PMID:18815128; IBA
- NFE2L1 (NFE2 like bZIP transcription factor 1): involved in, IEA; ISS PMID:10601325; ISS PMID:11342101
- NFE2L2: involved in, IDA (has input NQO1) PMID:17015834; IMP (has input HMOX1; happens during cellular response to tumor necrosis factor) PMID:18202225; IMP (has input TXN; part of cellular response to hydrogen peroxide) PMID:22492997; IMP (part of cellular response to laminar fluid shear stress; part of cellular response to hydrogen peroxide) PMID:23043106; 3 more
- NFE4: involved in, IDA PMID:11003662; IMP PMID:15273251
- NFIA: involved in, IDA (has input TNFRSF14) PMID:17010934
- NFIB: involved in, IDA PMID:19540848; IDA (has input FABP7) PMID:19540848; IDA PMID:9099724
- NFIC: acts upstream of or within, IDA PMID:1524678 | involved in, IDA PMID:19706729
- NFIX: involved in, IDA PMID:19706729
- NFKB1: acts upstream of or within, IMP PMID:19955433 | involved in, IDA PMID:1406630; IGI with NFKBIA (part of positive regulation of lipid storage) PMID:16938301; IDA (has input NOS1; part of canonical NF-kappaB signal transduction) PMID:23811396; NAS PMID:30205516; 1 more
- NFKB2: involved in, IDA PMID:12835724; NAS PMID:30205516; IBA
- NFKBIA: involved in, IDA (has input IL32; occurs in peripheral blood mononuclear cell) PMID:23729669
- NFYA: involved in, IDA PMID:23332751
- NFYB: involved in, IDA PMID:11306579; IDA PMID:23332751
- NFYC: involved in, IDA PMID:23332751; IEA
- NHLH1: involved in, IDA PMID:12878195; IEA
- NHLH2: involved in, TAS PMID:16314316; IEA
- NKRF: involved in, IDA (has input IFNB1) PMID:10562553
- NKX2-1: involved in, IDA PMID:16960125; IDA PMID:17220277; IDA PMID:7559607; IDA PMID:7713914; 1 more
- NKX2-5: acts upstream of or within, IGI with CAMTA2 PMID:16678093 | involved in, IDA PMID:10948187; IMP PMID:11431700; IMP (has input NCBI_Gene:50563) PMID:15649947; IMP PMID:18079734; 5 more
- NKX2-6: involved in, IMP PMID:15649947
- NKX2-8: involved in, IDA PMID:12167706
- NKX3-1: involved in, IDA (has input ACTG2) PMID:19797053; IDA PMID:20855495
- NKX6-3: involved in, IDA (has input GKN1) PMID:26314965; IDA (has input BAK1; has input BBC3; has input BNIP3; has input PDCD4; has input GKN1) PMID:26314965
- NLRC5: involved in, IDA PMID:20639463
- NME2: involved in, IDA PMID:15703214
- NOD2: acts upstream of or within, IDA PMID:12527755 | involved in, IDA PMID:21887730
- NODAL: involved in, IMP PMID:21116837; IEA
- NOTCH1: involved in, IDA (has input HEY1) PMID:18239137; IDA PMID:20616313; IDA (part of Notch signaling pathway) PMID:23839946; ISS; 1 more
- NOTCH2: involved in, IDA (has input HEY1) PMID:18239137; IEA
- NOTCH4: involved in, IDA (has input HEY1) PMID:18239137
- NPAS4: involved in, IDA PMID:14701734; IDA PMID:24465693
- NPAT: involved in, IMP (part of cell cycle G1/S phase transition) PMID:15988025; IDA PMID:18850719
- NPM1: involved in, IDA PMID:19160485; IMP PMID:25956029; IBA; IEA
- NR1H2: involved in, IDA PMID:16141411; IMP PMID:17186944; IDA (has input ACSL3) PMID:20219900; NAS PMID:27011007; 3 more
- NR1H3: involved in, IDA PMID:16141411; IMP PMID:17186944; IDA (has input NR1D1; has input TLR4; causally upstream of positive regulation of toll-like receptor 4 signaling pathway) PMID:18511497; IMP PMID:19229075; 9 more
- NR1H4: involved in, IMP (has input NAGS; causally upstream of urea cycle) PMID:21757002; IDA (has input DGKQ; part of nuclear receptor-mediated bile acid signaling pathway) PMID:23767959; IBA
- NR1I2: involved in, IDA (has input NCBI_Gene:13088) PMID:11114890; NAS PMID:12909012; NAS PMID:23602807; IBA
- NR1I3: involved in, IDA (has input NCBI_Gene:13088) PMID:11114890; IBA
- NR2C2 (nuclear receptor subfamily 2 group C member 2): involved in, IDA PMID:10644740; IDA (has input LHCGR) PMID:10644740; IDA PMID:9556573; IBA
- NR2E3: involved in, IDA (has input ESR1) PMID:22174013; IMP (has input ESR1) PMID:22174013; IBA; IEA
- NR2F2: involved in, IMP (part of lymphatic endothelial cell fate commitment) PMID:18815287
- NR3C1: involved in, IDA PMID:15769988; IDA (has input MAOA) PMID:16728402; IDA (has input LMO3) PMID:23823477; IMP PMID:9353307
- NR4A1: acts upstream of or within, IDA PMID:22427340 | involved in, IDA PMID:18690216; IDA PMID:9315652
- NR4A2: involved in, TAS (has input SNCA; has input KCNIP4) PMID:24115276; ISS
- NR4A3: involved in, IDA PMID:20558821
- NR5A1: involved in, IMP PMID:17664281; IGI with SREBF1 (has input DGKQ; part of cellular response to cAMP) PMID:23610160; ISS
- NR5A2: involved in, IDA PMID:15205472; IDA PMID:27984042; ISS
- NRF1: involved in, IMP (has input VSNL1) PMID:19674972; IMP (has input IDE) PMID:23525105
- NRIP1: involved in, IDA PMID:10364267; IDA PMID:7641693; IBA
- NRL: involved in, IMP PMID:17335001; IMP PMID:21981118; IDA PMID:8552602; TAS PMID:8939891; 1 more
- NUCKS1: involved in, ISS (has input INSR; part of positive regulation of insulin receptor signaling pathway); IEA
- NUFIP1: involved in, IMP PMID:15107825
- OGG1: involved in, IMP (has input BACE1) PMID:27251462
- OGT: involved in, IDA PMID:23222540; IMP PMID:23352454; IDA PMID:23353889; IEA
- ONECUT2 (one cut homeobox 2): involved in, IDA (has input MITF) PMID:11478782
- OSM: acts upstream of or within, IDA PMID:7508917
- OTX1 (orthodenticle homeobox 1): involved in, IDA PMID:18849347
- OTX2 (orthodenticle homeobox 2): involved in, IDA (has input DCT) PMID:12559959; IDA PMID:20530484
- PAF1: involved in, IDA PMID:16307923
- PAGR1: involved in, IDA PMID:19039327
- PARK7: acts upstream of, IMP (has input TH) PMID:16731528; IGI with NFE2L2 (has input NQO1) PMID:17015834; IMP (has input TH) PMID:19703902; IDA (has input ICAM1; has input CXCL8) PMID:21097510 | involved in, IGI with SFPQ, NONO PMID:15790595; IMP (has input TXN; part of cellular response to hydrogen peroxide) PMID:22492997
- PARP1: involved in, IDA (has input CXCL1) PMID:11112786; IEA
- PAX2: involved in, IDA PMID:16735463; ISS
- PAX3: acts upstream of or within, IDA PMID:11863357
- PAX6: involved in, IMP PMID:20592023; ISS; IEA
- PAX8: involved in, IDA PMID:9388203
- PBX2: involved in, IDA (has input NCBI_Gene:269523) PMID:19356220; IBA
- PCGF5: acts upstream of or within, IDA PMID:25519132
- PCID2: involved in, NAS PMID:22307388
- PDX1: involved in, IDA (has input INS) PMID:17941991; ISS; IEA
- PEG3: acts upstream of or within, ISS
- PELP1: involved in, IDA PMID:17505058
- PF4: involved in, IDA PMID:12782716
- PFKM: involved in, IMP PMID:25796446
- PGR: involved in, IDA (has input BCL2) PMID:17785366
- PHF8: involved in, IDA (has input KDM5C) PMID:31691806
- PHIP: acts upstream of or within, IDA PMID:17636024
- PHOX2A: involved in, IDA PMID:16280598; IMP (has input SLC6A2; has input DBH) PMID:19573018; IEA
- PHOX2B: involved in, IDA (has input PHOX2B) PMID:16144830; IDA PMID:16280598; IMP (has input SLC6A2; has input DBH) PMID:19573018; IEA
- PIAS1: acts upstream of, IDA PMID:15280358
- PID1: involved in, IMP (has input UniProtKB:O70343; has input UniProtKB:Q8VHJ7) PMID:20165904
- PIK3R1: involved in, IMP PMID:20348923; ISS; IEA
- PIN1: involved in, IDA (has input CCND1; has input MYC; has input PPARD; has input FN1) PMID:11533658
- PITX2 (paired like homeodomain 2): involved in, IDA PMID:15466416; IDA PMID:19174163; IDA PMID:19251162; IDA PMID:9685346
- PKD1: involved in, IDA PMID:16311606
- PKD2: involved in, IDA PMID:16311606; IMP (has input PKD1) PMID:9192675
- PKM: involved in, IDA PMID:22056988; IDA PMID:22901803; IDA PMID:24120661
- PKP1: involved in, IMP PMID:20156963
- PLA2G1B: involved in, ISS PMID:15528384
- PLAG1: involved in, IDA (has input IGF2) PMID:10646861
- PLAGL1: acts upstream of or within, IDA PMID:15888726 | involved in, IDA PMID:9671765
- PLPP3: involved in, IDA (part of endothelial cell; has input FN1) PMID:20123964
- PLSCR1: involved in, IDA PMID:16091359
- POMC: involved in, IDA PMID:18292087
- POU1F1: involved in, IDA PMID:26612202; IDA PMID:9482665; IDA PMID:9685346; IEA
- POU2AF1: involved in, IGI with POU2F1 PMID:11380252; IBA
- POU2F1: involved in, IGI with UniProtKB:P06492 PMID:11380252; IGI with POU2AF1 PMID:11380252; IMP PMID:11380252; IDA (has input IGH) PMID:15252056
- POU2F3: involved in, IDA (has input SPRR2A) PMID:12624109
- POU4F1: involved in, IDA (has input RIT2; occurs in neuron) PMID:23805044; IGI with ISL1 (has input RIT2; occurs in neuron) PMID:23805044; ISS; IEA; 1 more
- POU4F2: involved in, IDA (has input CCND1) PMID:17637757; IDA (occurs in heart; has output CCND1; has input CCND1) PMID:17637757; IMP PMID:19266028; IDA PMID:21241485; 4 more
- POU4F3: involved in, IDA (has input NCBI_Gene:24225) PMID:15465029; IDA (has input RIT2; occurs in neuron) PMID:23805044; IEA
- POU5F1: acts upstream of or within, IDA PMID:20713518 | involved in, IDA PMID:19736317
- PPARA: involved in, IDA (part of negative regulation of glycolytic process; part of regulation of ketone metabolic process; part of regulation of fatty acid metabolic process) PMID:19955185; IDA PMID:20837115; IDA (has input APOA1) PMID:9748239; TAS; 2 more
- PPARG: acts upstream of, IDA (has input CD36; part of positive regulation of lipoprotein transport) PMID:9568716 | involved in, IDA (has input ABCA1; occurs in monocyte; has input CD36; occurs in monocyte) PMID:12700342; IDA PMID:16239304; IDA PMID:16373399; IDA (causally upstream of positive regulation of cholesterol transport) PMID:17611579; 6 more
- PPARGC1A: involved in, IDA (part of positive regulation of gluconeogenesis) PMID:19651776; IDA (has input NRF1; occurs in striatum; has input NRF1; occurs in substantia nigra) PMID:21376232; ISS; IBA; 1 more
- PPARGC1B: involved in, IDA PMID:11854298; IBA
- PPP1R12A: involved in, IDA PMID:19245366
- PPP3CA: involved in, IDA PMID:22688515
- PPP3CB: involved in, IDA PMID:22688515
- PPP3R1: involved in, IDA PMID:22688515
- PRDM10: involved in, IDA (has input BCL2) PMID:31143550; IBA
- PRDM2: involved in, IDA (has input HMOX1) PMID:8654390
- PRDM5: acts upstream of or within, IMP (part of regulation of extracellular matrix organization; occurs in fibroblast; part of regulation of extracellular matrix organization; occurs in cornea) PMID:21664999
- PRKD1: involved in, IMP (occurs in endothelial cell of umbilical vein) PMID:18059339; IGI with PRKD2 (occurs in endothelial cell of umbilical vein) PMID:20497126
- PRKD2: involved in, IDA PMID:17077180; IMP (occurs in endothelial cell of umbilical vein) PMID:18059339; IGI with PRKD1 (occurs in endothelial cell of umbilical vein) PMID:20497126
- PRKDC: involved in, IMP PMID:19303849
- PRKN: involved in, IDA (has input OPA1; part of positive regulation of mitochondrial fusion) PMID:23453807
- PROX1: involved in, IMP (part of lymphatic endothelial cell fate commitment) PMID:18815287
- PRPF6: acts upstream of or within, IDA PMID:16414017
- PRRX1 (paired related homeobox 1): involved in, IDA PMID:9334314
- PSIP1 (PC4 and SRSF1 interacting protein 1): involved in, IDA PMID:9822615; IDA PMID:9885563
- PSMC3: involved in, IDA PMID:19853614
- PTEN: involved in, IMP (part of endothelial cell; has input FN1) PMID:20123964
- PTH: acts upstream of or within, IDA PMID:19723499
- PTPRN: involved in, IDA PMID:15596545
- PVT1: involved in, IMP PMID:40505346
- RARA: involved in, IDA PMID:19850744; IDA PMID:19917671; IMP PMID:20080953; IDA (positively regulates DNA-templated transcription; has input RNAcentral:URS00000AF93C_9606) PMID:21131358; 2 more
- RAX: involved in, IDA (has input NCBI_Gene:20215) PMID:10625658; IEA
- RAX2: involved in, IDA PMID:15028672; IEA
- RBBP4: involved in, NAS PMID:22391450
- RBM14 (RNA binding motif protein 14): involved in, IDA PMID:11443112; IDA PMID:15919756
- RBMX: involved in, IDA PMID:18541147
- RBPJ: involved in, IMP PMID:18663143; IMP PMID:20890042; IDA PMID:23303788; ISS (occurs in aortic valve; part of aortic valve development; has input TNF); 2 more
- REL: involved in, IDA (has input IGK) PMID:1406630; NAS PMID:30205516; IBA
- RELA: involved in, IMP PMID:10660609; IDA (has input IGK) PMID:1406630; IDA PMID:17350185; IDA (has input IL6) PMID:17350185; 13 more
- RELB: involved in, NAS PMID:30205516; IBA
- RFX3: involved in, IEA; ISS PMID:20413507
- RFX4: involved in, IDA PMID:16893423
- RFX5 (regulatory factor X5): involved in, IDA (has input HLA-DRA) PMID:10586057; IDA PMID:10938133; IDA (part of positive regulation of MHC class II biosynthetic process) PMID:19041327; IDA PMID:9806546
- RFX6: involved in, IDA PMID:20148032; IMP PMID:25497100
- RFX7: involved in, IDA PMID:29967452
- RFXANK: involved in, IDA PMID:10938133; IDA PMID:9806546; IBA
- RFXAP: involved in, IDA PMID:10938133; IMP PMID:9118943; IDA PMID:9806546
- RGCC: involved in, IMP (has input SNAI1; part of transforming growth factor beta receptor signaling pathway; has input SNAI2; part of transforming growth factor beta receptor signaling pathway) PMID:19158077
- RGMA: involved in, IDA (has input HAMP) PMID:22728873
- RHOQ: involved in, IDA PMID:10445846
- RIGI: involved in, IDA PMID:17079289
- RIPK1: involved in, IDA PMID:16127453; IDA PMID:17389591
- RIPK2: involved in, NAS (has input IL12B) PMID:22412986
- RLF: involved in, ISS PMID:8545128
- RNASEL: involved in, IDA PMID:19245366
- RNF20: involved in, IDA PMID:16307923; IDA PMID:16337599
- RNF220: acts upstream of or within, IGI with ZC4H2 PMID:32094113 | involved in, IEA
- RNF4: involved in, IDA PMID:12885770; IBA; IEA
- RNF40: involved in, IDA PMID:16307923
- RORA: acts upstream of or within, IDA PMID:17545671; IDA PMID:19955433
- RPRD1B: involved in, IDA PMID:22264791
- RPS6KA1: involved in, IMP PMID:22065586
- RPS6KA3: involved in, IMP PMID:22065586
- RPS6KA4: involved in, IMP PMID:20018936
- RPS6KA5: involved in, IMP PMID:20018936
- RREB1: involved in, IDA PMID:8816445
- RRP1B: involved in, IMP PMID:20040599
- RTRAF: involved in, IMP PMID:16950395
- RUNX1: involved in, IDA PMID:10207087; IDA PMID:14970218; IMP (has input SPI1; occurs in blood vessel endothelial cell; part of response to hypoxia) PMID:20972335; IDA (has input CD34) PMID:21873977; 3 more
- RUNX2: involved in, IMP PMID:28505335; IMP PMID:28703881; IMP PMID:28738062; ISS; 1 more
- RUVBL2: involved in, IMP (part of cellular response to estradiol stimulus; has input CCND1) PMID:23637611
- RXRA (retinoid X receptor alpha): acts upstream of, IDA (has input CD36; part of positive regulation of lipoprotein transport) PMID:9568716 | acts upstream of or within, IDA PMID:12037571 | involved in, IDA PMID:1309942; IDA PMID:1310350; IDA PMID:20171278; IDA (has input ACSL3) PMID:20219900; 6 more
- RXRB: involved in, IDA PMID:12767074; NAS PMID:27011007; IBA
- SALL1: involved in, IDA PMID:15158448; IEA
- SALL2: involved in, IMP PMID:21362508
- SATB2: involved in, IDA (has input HBG1) PMID:22825848
- SCX: involved in, IDA PMID:10775504; ISS; IEA
- SEM1: involved in, NAS PMID:22307388
- SENP1: acts upstream of or within, IGI with HIF1A PMID:17981124
- SERPINF2: involved in, IDA PMID:17958745; IEA
- SETSIP: involved in, IDA PMID:22869753
- SETX: involved in, IMP PMID:19515850
- SF3B1: involved in, NAS PMID:26044184
- SFPQ (splicing factor proline and glutamine rich): involved in, IMP PMID:25765647
- SHH: acts upstream of, ISS (part of smoothened signaling pathway) | involved in, ISS (occurs in tooth bud; has input UniProtKB:Q9CQN4; occurs in tooth bud; has input UniProtKB:Q7TN16; occurs in tooth bud)
- SHOX: involved in, IMP PMID:11751690
- SIRT1: involved in, IDA (has input TERT) PMID:12837246; IDA PMID:21807113; IEA
- SIX1: involved in, IDA PMID:15141091; IMP PMID:15141091
- SKAP1: involved in, IDA (part of T cell receptor signaling pathway; has input IL2) PMID:11909961; IMP PMID:11909961
- SLC9A1 (solute carrier family 9 member A1): involved in, IDA PMID:22688515
- SMAD1: involved in, IDA PMID:12270938; IDA (has input RUNX2; has input SPP1) PMID:19664780; ISS (part of cellular response to BMP stimulus)
- SMAD2 (SMAD family member 2): involved in, IDA PMID:9389648; ISS; IBA
- SMAD3 (SMAD family member 3): involved in, IMP (has input CDKN1A; has input CDKN2B; has input TGM2; has input HMOX1; has input SMAD3) PMID:14555988; IDA PMID:18832382; IDA PMID:8774881; IBA; 1 more
- SMAD4: involved in, TAS (part of cellular response to BMP stimulus) PMID:14687659; IDA PMID:18832382; IDA PMID:9389648; ISS (has input HAMP; occurs in liver; has input HAMP; part of interleukin-6-mediated signaling pathway; has input HAMP); 1 more
- SMAD5: involved in, TAS (part of cellular response to BMP stimulus) PMID:14687659; ISS (part of cellular response to BMP stimulus)
- SMAD9: involved in, TAS (part of cellular response to BMP stimulus) PMID:14687659
- SMARCA1: involved in, IMP PMID:14609955; IBA
- SMARCA2: involved in, IDA (has input ABCA1) PMID:15774904; TAS PMID:17938176; IBA
- SMARCA4: involved in, IDA PMID:11950834; IDA (has input ABCA1) PMID:15774904; IDA PMID:17938176; IGI PMID:8232556; 2 more
- SMARCA5: involved in, NAS PMID:26044184; IBA
- SMARCB1: involved in, IDA PMID:11950834
- SMO (smoothened, frizzled class receptor): acts upstream of, ISS (part of smoothened signaling pathway)
- SNW1: involved in, IDA PMID:14985122; IDA PMID:19934264
- SOX11: involved in, IDA (has input SETMAR; has input DBN1; has input HILPDA) PMID:21124928; IBA; IEA; ISS PMID:18403418
- SOX12: involved in, ISS; IBA; IEA; ISS PMID:18403418
- SOX15: involved in, IBA; ISS PMID:17363903
- SOX17: involved in, IDA PMID:22292085; ISS (part of heart development); IBA
- SOX18: involved in, IDA PMID:18065521; IDA PMID:22292085; IBA
- SOX2: acts upstream of or within, IDA PMID:21245162 | involved in, IDA PMID:18027866; IBA; IEA

GO term: positive regulation of transcription by RNA polymerase II
Any process that activates or increases the frequency, rate or extent of transcription from an RNA polymerase II promoter.
Identifier: GO:0045944
Synonyms: activation of transcription from RNA polymerase II promoter; positive regulation of transcription from Pol II promoter; positive regulation of transcription from RNA polymerase II promoter; stimulation of transcription from RNA polymerase II promoter; up regulation of transcription from RNA polymerase II promoter; up-regulation of transcription from RNA polymerase II promoter
Parent terms: is a regulation of transcription by RNA polymerase II; is a positive regulation of DNA-templated transcription
Regulates: positively regulates transcription by RNA polymerase II
Child terms with annotated genes: carbon catabolite activation of transcription from RNA polymerase II promoter (1); positive regulation of transcription of Notch receptor target (6); positive regulation of transcription elongation by RNA polymerase II (55); positive regulation of transcription initiation by RNA polymerase II (61); positive regulation of snRNA transcription by RNA polymerase II (9)
